GO term: tRNA (L-threonylcarbamoyladenosine(37)-C2) methyltransferase activity
Species: Drosophila melanogaster
Database: Gene Ontology annotations
Description: Catalysis of the reaction: S-adenosyl-L-methionine + tRNA containing N6-threonylcarbamoyladenosine at position 37 = S-adenosyl-L-homocysteine + tRNA containing N6-methylthreonylcarbamoyladenosine at position 37.
Identifier: GO:0089715
Synonyms: tRNA (L-threonylcarbamoyladenosine(37)-C(2)) methyltransferase activity; tRNA (L-threonylcarbamoyladenosine37-C2-) methyltransferase activity; tRNA m6t6A37 methyltransferase activity
Parent terms: is a tRNA (adenine) methyltransferase activity
Aspect: molecular function
Evidence codes: IBA biological aspect of ancestor; IMP mutant phenotype; ISS sequence or structural similarity

Genes annotated directly (2):
- CG12822 (uncharacterized protein): enables, IMP PMID:41654963; ISS; IBA
- CG18853 (uncharacterized protein): enables, ISS
